Set: PSMC4
Species: Homo sapiens
Database: Enrichr library BioPlex 2017
Set type: proteins that physically interact with the named protein or belong to its complex
Resource: http://bioplex.hms.harvard.edu/

Genes (29):
GPAM, PSMD11, PSMC1, CCDC74B, PSMC5, MYO1D, ADRM1, KXD1, ZFAND2B, PSMD5, PSMD1, PSMB3, PSMB1, PAAF1, CCDC92, PSMD2, PSMD12, SMC2, PSMB9, UCHL5, RAB3GAP1, PSMC2, PSMC6, PSMC3, PSMD7,
FLNC, BLTP2, PSMD10, TTF2
